ZNF23 (zinc finger protein 23)
Homo sapiens, ChEA3 tissue library, breast

Content: genes co-expressed with the factor in samples of this tissue

Co-expressed genes (300):
PITX2, SMPD4P2, OR5P3, IQCC, PSMC1P4, OR10AD1, TAAR6, MAGEB18, RP11-408E5.6, GSX2, FAM25EP, ZIC3, RPS3P7, UGT1A2P, OR8A2P, AC018717.2, RP11-49K24.5, RP11-3L10.3, CTC-479C5.6, OR7E66P, UCN3, OR4C1P, RP11-137P24.5, RP11-679I18.4, RP11-97O12.3,
RPSAP57, RP11-710E1.1, RP11-405F3.2, OR10C1, RP11-173E2.1, RP11-419L9.1, CFAP144P2, RP11-941H19.1, MBD3L4, MTND4LP24, KHDC1P1, HNRNPA1P20, ATP6V0E1P2, ZNF861P, IHH, GSTA10P, BHLHA9, HDGFL1, OR6C1, XTBD1P2, PRAMEF8, LYZL1, FBLL1, OR6D1P, OR7E83P,
RBAK-RBAKDN, FAM90A11, FAM181A, SLC25A45, MTCO1P35, HNRNPA1P35, AE000658.25, GPX5, HES3, HNRNPA1P2, LIN9, CEACAMP6, PROP1, A3GALT2, MBD3L3, RP11-18B16.1, OR7E104P, ZNHIT1P1, SLC32A1, OR10R3P, OR1N2, AC023908.1, OR8A3P, GDF6, ADAM20P3,
LONRF2P2, OR5AU1, CDK7P1, XXBAC-B33L19.15, RPL5P7, CH17-184J24.1, PRSS3P3, RP4-631H13.5, AC007394.3, MLNR, RP1-292L20.2, DUS2, NUTF2P8, PRAMEF6, OR6E1P, RPL12P10, PNMA6A, INO80B, RP11-565J7.1, RP11-790I12.6, OR4C49P, RP11-22C11.1, SHISA6, HNRNPA3P7, OR52M1,
KIF5A, DNM1P31, MTND5P15, RP11-163O19.8, OR8B9P, RP11-64K12.1, CRTC2, TRBV12-3, RP11-107G24.3, OR2L5, CACNG7, RP11-851M3.1, HNRNPA1P51, RP3-465N24.5, RP11-53I6.1, CTRB1, RP11-812D23.1, SPATA31A1, IGKV1OR-2, HNRNPA1P4, U40455.1, RP11-693J15.3, OR56A3, RP11-10G12.2, PRAMEF5,
GUSBP4, RP11-19N8.2, RP11-500M8.6, NACAP7, HHATL, CRIPTOP5, OR7E41P, RBM22P6, OR5M2P, MTND2P14, SYNDIG1, GIT2, KRT8P43, OR4A1P, HNRNPLP1, RP11-289K10.1, RP11-411B10.8, GNB3, MTND1P28, CYP11B1, PRAMEF22, SPCS2P3, TRIM62, RP11-568J23.1, SPEG,
TPO, PPP1R14D, AC011406.2, CRNN, VDR, MYH7B, FKBP4P6, SLC6A13, CTB-88F18.2, MRGPRE, RP11-5A11.1, IFNA7, RP11-158I3.1, AC006483.5, HLA-H, TUBB8P4, C6orf47, TSLIG2, HOXA2, EID2B, NXF3, RPRML, NOXRED1, USP17L13, TMEM178A,
RP11-288K12.1, LRFN2, FAM32BP, CTD-2224J9.8, GAPDHP26, TGIF2P1, FAM90A26, SNX6P1, ZNF589, B3GAT2, MSANTD2P1, RP5-994D16.12, ATP2A3, SYNDIG1L, SNAP91, RPSAP14, RNASE9, THAP12P9, RPSAP2, RP11-388K12.3, AP000361.2, SPMIP3, MIA-RAB4B, BNIP3P39, RPL23AP76,
TLR12P, GPR31, ST8SIA3, NPHS1, C8G, ZXDA, IGKV3D-31, UROD, CACNG2, CH17-13I23.3, PSMD4P1, ARK2C, POLR2J4, SUMO2P14, SIAH1, GGTLC2, PRAMEF18, TUBBP1, ZIC4, SSTR3, TEKT2, C1QTNF2, SPATA31A3, NAA20, NUS1P1,
AP000357.4, MTND4P5, ADORA3, RPS15AP40, SCGB2B2, AC004159.1, SNAP23P1, U82695.5, AC008155.1, SPAG11B, RP11-346I3.2, STAR, MUS81, ATXN7L3, TRGVB, IGKV1OR9-2, DNAAF1, RP11-69H7.2, TMEM222, USP24P1, AC098826.4, RP11-1H8.4, PHEX, PPP1R17, SALL4P6,
QTRT2, GLS2, PPIAP33, SUMO2P17, SDR9C7, DCAF12L2, TRBV7-9, RPL9P25, ZXDB, KRTAP4-9, KRT32, TNRC18P3, RP11-809N15.3, RP11-89K11.1, PRAMEF15, MAPK10, RP11-536P16.5, LL0XNC01-131B10.2, GHC-1077H7.2, RP11-293B20.2, OR7C1, DNM1P30, MESP2, FTLP1, ACTR3BP3,
ZBED8L, RP11-403I13.4, RP11-190C22.1, TUBBP9, RPL9P29, ARL4AP2, KERA, FGF17, GZMH, RP11-266K4.1, ZDHHC11, HNRNPA1P70, GALNT8, AQP6, KLHL32, OR8A1, RP11-298C3.2, CH507-154B10.3, RP11-163O19.11, HOXA9, KLHL10, VN1R96P, LRRC34, RARB, GAREM2
